Gene list: regulation of defense response (GO:0031347)
Species: Danio rerio
Database: FishEnrichr library GO Biological Process 2018
Set type: genes annotated to a Gene Ontology biological process

Genes (19):
- cav1 (caveolin 1)
- si:ch73-236c18
- brd4 (bromodomain containing 4)
- cnbpa (CCHC-type zinc finger, nucleic acid binding protein a)
- otud7b (OTU deubiquitinase 7B)
- samhd1a (SAM domain and HD domain 1a)
- caspbl (caspase b, like)
- casp23 (caspase 23, apoptosis-related cysteine peptidase)
- hic1 (HIC ZBTB transcriptional repressor 1)
- il22 (interleukin 22)
- setd6 (SET domain containing 6, protein lysine methyltransferase)
- si:dkey-37f18
- bcl6aa (BCL6 transcription repressor aa)
- si:ch211-253b8
- caspa (caspase a)
- irf1b (interferon regulatory factor 1b)
- si:ch73-63e15
- sbno2a (strawberry notch homolog 2a)
- caspb (caspase b)
